hereditary spastic paraplegia
Rattus norvegicus, Rat Genome Database disease ontology annotations

A paraplegia that is characterized by progressive stiffness and contraction (spasticity) in the lower limbs.

Identifier: DOID:2476
Synonyms: Charcot Marie Tooth Disease with Pyramidal Features, Autosomal Dominant; CMT with Pyramidal Features; familial spastic paraplegia; French settlement disease; Hereditary Motor and Sensory Neuropathy 5; hereditary motor and sensory neuropathy type V
Parent terms: is a motor peripheral neuropathy; is a paraplegia
Child terms with annotated genes: spastic ataxia 1 (1); Troyer syndrome (1); spastic ataxia 2 (1); spastic ataxia 3 (2); MAST syndrome (1); MASA syndrome (3); early-onset dystonia and/or spastic paraplegia (9); hereditary spastic paraplegia 70 (1); hereditary spastic paraplegia 79A (1); hereditary spastic paraplegia 87 (1); hereditary spastic paraplegia 88 (1); hereditary spastic paraplegia 89 (1); hereditary spastic paraplegia 90A (1); hereditary spastic paraplegia 90B (1); spastic tetraplegia, thin corpus callosum, and progressive microcephaly (1); hereditary spastic paraplegia 72B (1); hereditary spastic paraplegia 91 (1); hereditary spastic paraplegia 92 (1); hereditary spastic paraplegia 93 (1); neurodevelopmental disorder with behavioral abnormalities and childhood-onset spastic paraplegia (1); 3-methylglutaconic aciduria type 3 (2); hereditary spastic paraplegia 10 (1); hereditary spastic paraplegia 11 (155); hereditary spastic paraplegia 12 (1); hereditary spastic paraplegia 13 (1); hereditary spastic paraplegia 15 (1); hereditary spastic paraplegia 17 (1); hereditary spastic paraplegia 18 (1); hereditary spastic paraplegia 2 (2); hereditary spastic paraplegia 23 (1); hereditary spastic paraplegia 26 (1); hereditary spastic paraplegia 28 (1); hereditary spastic paraplegia 30 (1); hereditary spastic paraplegia 31 (1); hereditary spastic paraplegia 33 (38); hereditary spastic paraplegia 35 (2); hereditary spastic paraplegia 39 (1); hereditary spastic paraplegia 3A (1); hereditary spastic paraplegia 4 (6); hereditary spastic paraplegia 42 (1); hereditary spastic paraplegia 43 (1); hereditary spastic paraplegia 44 (1); hereditary spastic paraplegia 45 (1); hereditary spastic paraplegia 46 (1); hereditary spastic paraplegia 47 (2); hereditary spastic paraplegia 48 (1); hereditary sensory and autonomic neuropathy type 9 (1); hereditary spastic paraplegia 50 (2); hereditary spastic paraplegia 51 (1); hereditary spastic paraplegia 52 (1); hereditary spastic paraplegia 53 (1); hereditary spastic paraplegia 54 (1); hereditary spastic paraplegia 55 (1); hereditary spastic paraplegia 56 (1); hereditary spastic paraplegia 57 (1); hereditary spastic paraplegia 5A (5); hereditary spastic paraplegia 6 (1); hereditary spastic paraplegia 61 (1); hereditary spastic paraplegia 62 (1); hereditary spastic paraplegia 63 (1)
Evidence codes: ISO sequence orthology; ISS sequence or structural similarity

Genes annotated directly (68):
- Abhd16a (abhydrolase domain containing 16A, phospholipase): ISO from ClinVar PMID:25741868
- Adgrb2 (adhesion G protein-coupled receptor B2): ISO from ClinVar PMID:25741868
- Aldh18a1 (aldehyde dehydrogenase 18 family, member A1): ISO from ClinVar PMID:25077174; ISO PMID:26026163
- Als2 (alsin Rho guanine nucleotide exchange factor ALS2): ISO from ClinVar PMID:14676054; ISO from ClinVar PMID:17576681
- Ampd2 (adenosine monophosphate deaminase 2): ISO from ClinVar PMID:25741868
- Ap4b1 (adaptor related protein complex 4 subunit beta 1): ISO from ClinVar PMID:25741868
- Ap4e1 (adaptor related protein complex 4 subunit epsilon 1): ISO from ClinVar PMID:18414213; ISO from ClinVar PMID:25741868
- Ap4m1 (adaptor related protein complex 4 subunit mu 1): ISO from ClinVar PMID:16199547
- Ap4s1 (adaptor related protein complex 4 subunit sigma 1): ISO from ClinVar PMID:25741868
- Ap5b1 (adaptor related protein complex 5 subunit beta 1): ISO from ClinVar PMID:28832565
- Ap5z1 (adaptor related protein complex 5 subunit zeta 1): ISO from ClinVar PMID:20613862; ISO PMID:20613862
- Arsi (arylsulfatase family, member I): ISO from ClinVar PMID:28492532
- Atl1 (atlastin GTPase 1): ISO from ClinVar PMID:21336785
- Bicd2 (BICD cargo adaptor 2): ISO from ClinVar PMID:28492532
- Borcs7 (BLOC-1 related complex subunit 7): ISS from MouseDO
- Bscl2 (BSCL2 lipid droplet biogenesis associated, seipin): ISO from ClinVar PMID:11479539; ISO PMID:13680364
- C1h19orf12 (similar to human chromosome 19 open reading frame 12): ISO from ClinVar PMID:21981780
- Cct5 (chaperonin containing TCP1 subunit 5): ISO from ClinVar PMID:28492532
- Col5a3 (collagen type V alpha 3 chain): ISO from ClinVar PMID:25741868
- Cpt1c (carnitine palmitoyltransferase 1c): ISO from ClinVar PMID:25741868
- Cyp2u1 (cytochrome P450, family 2, subfamily u, polypeptide 1): ISO from ClinVar PMID:25741868
- Cyp7b1 (cytochrome P450 family 7 subfamily B member 1): ISO from ClinVar PMID:12874406; ISO from ClinVar PMID:15007371; ISO from CTD PMID:18252231
- Ddhd1 (DDHD domain containing 1): ISO from ClinVar PMID:23176821
- Ddhd2 (DDHD domain containing 2): ISO from ClinVar PMID:17576681
- Dstyk (dual serine/threonine and tyrosine protein kinase): ISO from ClinVar PMID:25741868
- Erlin1 (ER lipid raft associated 1): ISO from ClinVar PMID:25741868
- Erlin2 (ER lipid raft associated 2): ISO from ClinVar PMID:18414213
- Fa2h (fatty acid 2-hydroxylase): ISO from ClinVar PMID:18414213; ISO from ClinVar PMID:23812641
- Gad1 (glutamate decarboxylase 1): ISO from ClinVar PMID:25741868
- Gba2 (glucosylceramidase beta 2): ISO from ClinVar PMID:24252062
- Gjc2 (gap junction protein, gamma 2): ISO from ClinVar PMID:25741868
- Hspd1 (heat shock protein family D (Hsp60) member 1): ISO PMID:11898127; ISO from ClinVar PMID:17072495; ISO from ClinVar PMID:18414213 | susceptibility, ISO PMID:11898127
- Kif1a (kinesin family member 1A): ISO from ClinVar PMID:17576681; ISO from ClinVar PMID:21376300; ISO PMID:28362824
- Kif1c (kinesin family member 1C): ISO from ClinVar PMID:17576681
- Kif5a (kinesin family member 5A): ISO from ClinVar PMID:15452312
- L1cam (L1 cell adhesion molecule): ISO from ClinVar PMID:10797421; ISO from ClinVar PMID:18414213
- L2hgdh (L-2-hydroxyglutarate dehydrogenase): ISO PMID:24573090
- Mag (myelin-associated glycoprotein): ISO from ClinVar PMID:25741868
- Mcoln1 (mucolipin TRP cation channel 1): ISO from ClinVar PMID:25741868
- Milr1 (mast cell immunoglobulin-like receptor 1): ISO from ClinVar PMID:24033266
- Mtrfr (mitochondrial translation release factor in rescue): ISO from ClinVar PMID:25741868
- Nipa1 (NIPA magnesium transporter 1): ISO from ClinVar PMID:25741868
- Nt5c2 (5'-nucleotidase, cytosolic II): ISO from ClinVar PMID:25741868
- Pgap1 (post-GPI attachment to proteins inositol deacylase 1): ISO from ClinVar PMID:24784135
- Pnpla6 (patatin like domain 6, lysophospholipase): ISO from CTD PMID:20382209; ISO from ClinVar PMID:25741868
- Polg (DNA polymerase gamma, catalytic subunit): ISO from ClinVar PMID:11431686; ISO from ClinVar PMID:36065636
- Pqbp1 (polyglutamine binding protein 1): ISO from CTD PMID:14634649
- Reep1 (receptor accessory protein 1): ISO from ClinVar PMID:16199547; ISO from ClinVar PMID:16826527
- Rnaseh2b (ribonuclease H2, subunit B): ISO from ClinVar PMID:16845400
- Rtn2 (reticulon 2): ISO from ClinVar PMID:25741868
- Sacs (sacsin molecular chaperone): ISO from ClinVar PMID:10610707; ISO from ClinVar PMID:15156359
- Setx (senataxin): ISO from ClinVar PMID:17096168
- Slc16a2 (solute carrier family 16 member 2): ISO from ClinVar PMID:25741868
- Slc33a1 (solute carrier family 33 member 1): ISO from ClinVar PMID:24583203
- Sorl1 (sortilin related receptor 1): ISO from ClinVar PMID:25741868
- Spart (spartin): ISO from ClinVar PMID:25741868
- Spast (spastin): ISO from ClinVar PMID:10610178; ISO from ClinVar PMID:10699187
- Spg11 (SPG11 vesicle trafficking associated, spatacsin): ISO from ClinVar PMID:16199547
- Spg21 (SPG21 abhydrolase domain containing, maspardin): ISO from ClinVar PMID:14564668 | susceptibility, ISO PMID:14564668
- Sptan1 (spectrin, alpha, non-erythrocytic 1): ISO from ClinVar PMID:25741868
- Tecpr2 (tectonin beta-propeller repeat containing 2): ISO from ClinVar PMID:17576681; ISO from CTD PMID:23176824; ISO from ClinVar PMID:25741868
- Twnk (twinkle mtDNA helicase): ISO from ClinVar PMID:25741868
- Usp8 (ubiquitin specific peptidase 8): ISO from ClinVar PMID:17576681
- Vps37a (VPS37A subunit of ESCRT-I): ISO from ClinVar PMID:25741868
- Washc5 (WASH complex subunit 5): ISO from ClinVar PMID:17160902; ISO from ClinVar PMID:25741868
- Wdr48 (WD repeat domain 48): ISO from ClinVar PMID:25741868
- Zfr (zinc finger RNA binding protein): ISO from ClinVar PMID:17576681
- Zfyve26 (zinc finger FYVE-type containing 26): ISO from ClinVar PMID:16199547

Genes annotated directly: ISO from ClinVar (10):
Adar Dnajc16 Dync1h1 Jak3 Kidins220 Myt1 Nrg1 Plekhg5 Slc1a5 Tubb4a

Further genes annotated to more specific terms (221):
Abca4, Actn2, Adcy5, Ago2, Amfr, Ank2, Ankrd11, Arhgef9, Arid1b, Arid2, Arl6ip1, Arsb, Atm, Atn1, Atp13a2, Atp1a3, Atp5mc3, Atp7a, Atpaf2, B4galnt1, Bdp1, Braf, Brca1, Cacna1a, Cacna1d,
Cacna1s, Camta1, Capn1, Cask, Ccdc82, Ccdc88c, Cep41, Chchd10, Chd3, Chd7, Cic, Clcn1, Clcn4, Cnksr2, Col11a1, Col2a1, Col3a1, Col4a1, Col5a1, Col6a2, Col6a3, Col9a3, Cox20, Cp, Crebbp,
Csf1r, Csmd1, Ctnnb1, Cul4b, Dars2, Dcx, Dgkz, Dhdds, Dhx30, Dmd, Dnm1, Dnm1l, Dok7, Ears2, Echs1, Ehmt1, Elovl4, Entpd1, Ext1, Ezh1, Fars2, Fat4, Fga, Fgfr1, Fgg,
Ficd, Flna, Fus, G4, Gabrb2, Gabrb3, Gamt, Gars1, Gbe1, Gfap, Gls, Gnas, Gnb1, Grin1, Grin2b, H1f4, Hfe, Hnrnpdl, Hpdl, Hspb1, Iba57, Ifih1, Ighmbp2, Ino80, Irf2bpl,
Kansl1, Kcnb1, Kcnc3, Kcnj2, Kcnq2, Kdm5b, Kdm5c, Kif4a, Kirrel3, Kmt2b, Kmt2c, Kmt2e, Kpna3, Lamb1, Lmna, Lrba, Lrp5, Magel2, Mars1, Mars2, Mboat7, Mecp2, Med12, Mef2c, Mfsd8,
Mipep, Morc2, Mrps34, Msto1, mt-Atp6, mt-Co1, mt-Nd4, Mutyh, Mvk, Myh7, Myo7a, Naa15, Ndufaf6, Nfu1, Nhs, Nono, Nptn, Nsd1, Nsd2, Nubpl, Nudt2, Nus1, Opa1, Opa3, Pafah1b1,
Pax5, Pcyt2, Pdha1, Phf6, Pi4ka, Piezo2, Pla2g6, Plp1, Pmpcb, Polr3a, Prkce, Pten, Puf60, Reep2, Rnaseh2a, Rnf170, Rtn4ip1, Rttn, Ryr1, Samhd1, Sars2, Satb2, Scn2a, Selenoi, Setbp1,
Slc1a4, Slc34a3, Slc6a1, Slc6a3, Slc9a1, Smarca4, Snapc4, Snrnp200, Sod1, Spg7, Spop, Sptssa, Stt3a, Stub1, Taf1, Tars2, Tbc1d24, Tbcb, Tbcd, Tbck, Tbk1, Tbr1, Tceal1, Tcf4, Tfg,
Tgfb1, Thap1, Thoc6, Tmco1, Tmem63c, Tomm70, Trmu, Trpm3, Trpv4, Ttn, Tuba1a, Tubb3, Ubap1, Ube3a, Uchl1, Usp9x, Vamp1, Vps13a, Vps13d, Yars1, Zfyve27
